Term: atrial fibrillation
Species: Homo sapiens
Database: DISEASES (Jensen lab), knowledge channel; confidence from 1 to 5
Description: A heart conduction disease that is characterized by uncoordinated electrical activity in the heart's upper chambers (the atria), which causes the heartbeat to become fast and irregular and has symptoms palpitations, weakness, fatigue, lightheadedness, dizziness, confusion, shortness of breath and chest pain.
Identifier: DOID:0060224
Synonyms: A-fib; AFib; atrial fibrillations; auricular fibrillation; auricular fibrillations; persistent atrial fibrillation
Parent terms: is a heart conduction disease; is a Cardiac Arrhythmias
Child terms with annotated genes: familial atrial fibrillation (21)

Genes annotated directly (2):
- TBX5 (T-box transcription factor 5): confidence 4, UniProtKB-KW
- ZFHX3 (zinc finger homeobox 3): confidence 4, UniProtKB-KW

Genes annotated directly: confidence 5, MedlinePlus | confidence 4, UniProtKB-KW (14):
- ABCC9 (ATP binding cassette subfamily C member 9)
- GJA5 (gap junction protein alpha 5)
- KCNA5 (potassium voltage-gated channel subfamily A member 5)
- KCNE2 (potassium voltage-gated channel subfamily E regulatory subunit 2)
- KCNJ2 (potassium inwardly rectifying channel subfamily J member 2)
- KCNQ1 (potassium voltage-gated channel subfamily Q member 1)
- MYL4 (myosin light chain 4)
- NPPA (natriuretic peptide A)
- NUP155 (nucleoporin 155)
- SCN1B (sodium voltage-gated channel beta subunit 1)
- SCN2B (sodium voltage-gated channel beta subunit 2)
- SCN3B (sodium voltage-gated channel beta subunit 3)
- SCN4B (sodium voltage-gated channel beta subunit 4)
- SCN5A (sodium voltage-gated channel alpha subunit 5)

Genes annotated directly: confidence 5, MedlinePlus (5):
- LMNA (lamin A/C)
- NKX2-5 (NK2 homeobox 5)
- RYR2 (ryanodine receptor 2)
- KCNH2 (potassium voltage-gated channel subfamily H member 2)
- PRKAG2 (protein kinase AMP-activated non-catalytic subunit gamma 2)
